Organism: Mus musculus
Source: miEAA, miRWalk GO mature

microRNAs (15):
- mmu-miR-15a-5p
- mmu-miR-16-5p
- mmu-miR-181a-1-3p
- mmu-miR-181a-5p
- mmu-miR-195a-5p
- mmu-miR-19b-3p
- mmu-miR-210-3p
- mmu-miR-301b-3p
- mmu-miR-30e-5p
- mmu-miR-340-5p
- mmu-miR-34a-5p
- mmu-miR-34c-5p
- mmu-miR-449a-5p
- mmu-miR-497a-5p
- mmu-miR-503-5p

microRNA set: GO0009605 response to external stimulus
